Organism: Homo sapiens
Source: DSigDB
Evidence: text mining of abstracts

Genes named with it (2):
- DDR2 (discoidin domain receptor tyrosine kinase 2): PMID 24628944, 23769379, 24905044, 24132392, 24132392
- DECR1 (2,4-dienoyl-CoA reductase 1): PMID 21279669, 24512078, 22109937, 23306642, 21511484

Compound: shikimic acid
